Organism: Homo sapiens
Source: ChEA3 tissue library, brain
Content: genes co-expressed with the factor in samples of this tissue

Co-expressed genes (300):
NGEF KCNH3 PDE2A DGKZ STX1A CHRM1 EXTL1 CACNA1I CAMK2A EPHB6 CABP1 TESPA1 SEPTIN5 CACNG3 DDN KCNAB2 BRINP2 VIPR1 RUNDC3A SYNPO ITPKA CRACDL DLGAP3 SIRPA SNPH
JPH3 PSD ARHGEF4 NPTXR PPP2R2C FAM163B RAP1GAP ICAM5 PNMA8B NRGN RAPGEFL1 LRTM2 PACSIN1 UNC13A PITPNM3 KCNF1 ADGRB2 SYP PHF24 PRKAR1B SYT7 RPH3A TSPOAP1 KCNJ4 SLC17A7
C1orf115 KCNJ9 ANKRD24 HPCA CAMKK1 UNC5A OLFM1 SLC60A1 SHISA7 JPH4 SLC6A17 SULT4A1 FBXL16 PI4KA NEURL1 LYNX1 FBXO41 DMTN DIRAS1 ELFN2 TPPP RASGRF1 ABR SYN2 CACNB1
CHN1 THY1 SERPINI1 SLC6A7 CA11 GRIN1 DLGAP1 KIF5A SPRYD3 KNDC1 FAIM2 PRKCG DNM1 VWA5B2 KIFC2 ADORA1 SLC6A1 PPP1R16B NPM2 VXN NCS1 CX3CL1 CLSTN1 CPNE5 AIFM3
NBL1 CALM3 MGLL NCDN AK5 BRSK1 IQSEC2 GABARAPL1 MAP3K10 ATP2B2 IQSEC1 ABHD8 IGSF8 B3GAT1 SYNGR1 YWHAH HLF DLG4 TNK2 COBL MGAT5B ZNF365 TMEM59L SCN2B TOLLIP
ASPNAT SNCB HPCAL4 PPFIA3 ITPK1 SCAMP5 VSNL1 SPTBN4 FKBP8 RIMS3 PITPNM2 RAB6B SLC22A17 TMEM130 CNTNAP1 BCL2L2 ADGRB1 RAB11FIP4 CAMK1D PCDHGC5 RASD2 CEP170B ITM2C ABLIM2 PDZD4
RAB3A RP5-1187M17.10 STX1B LMO4 HRH2 RBFOX1 MPPED1 TAMALIN PHYHIP PNCK HCN2 ADAP1 TOM1L2 CNNM1 SYN1 HR NRN1 PRKCB SLC25A23 KCNS1 GIT1 GABBR1 CAMK2G TMEM179 PRNP
BSN MYRIP MINK1 KCNIP2 STUM RAP1GAP2 CPLX2 C1orf216 NSMF CCK ADAM11 KCNH1 ARHGDIG PTPN5 THRA MAST3 ARF3 CAMK2B CBLN2 SLC8A2 KCNC2 EEF1A2 KIAA0513 LMTK3 ARHGEF25
RAB15 CBX6 RASGEF1A MAP1A GRK2 ATP2B3 JAKMIP1 ST6GALNAC6 MAPK8IP3 MAPK8IP1 SV2A SEC14L5 CBX7 DCTN1 OGDHL MAPRE3 BEGAIN LGI3 IQSEC3 GAS7 NRSN2 SLC12A5 PIP5K1C RGS4 MEF2D
C2orf72 APBB1 AGAP2 SNAP25 SVOP PNMA3 GALNT9 PINK1 DOCK3 CEND1 TMEM151A CRYM KIF1A SPTBN2 RNF112 PAK1 NDRG2 GNAO1 CCDC3 PRKCZ PRKCE ATP6V0A1 PPP3R1 TUBA4A JADE2
GABBR2 ASPHD1 ZER1 SYT5 SOWAHA CDK5R2 YPEL3 SNTA1 SHISA4 PTK2B CAMTA2 ZBTB47 WBP2 SNX32 KCNQ5 CAMK1G ACO2 KCNT1 CLIP3 KLHDC3 AC255361.1 SH2D5 PPP1R9B PDXP SHISAL1
PLCH2 SHANK1 PRRT1 FAM131A PDE1B NOXA1 RXFP1 KCNA2 NDRG4 PTPRN GPR162 CALY CLSTN3 ABTB1 ARNT2 FBXO44 ROGDI SEPTIN8 GABRA1 PLEKHB1 KCNB1 KCNK1 FAM107A HAPLN4 BIN1

Transcription factor: KCNIP3 (potassium voltage-gated channel interacting protein 3)
